positive regulation of intracellular signal transduction (GO:1902533)
Danio rerio, FishEnrichr library GO Biological Process 2018

Set type: genes annotated to a Gene Ontology biological process

Genes (51):
adcyap1a, adcyap1b, edar, ek1, epha3, epha4a, epha4b, epha4l, epha6, epha7, epha8, ephb2a, ephb2b, erbb2, fgf1a, fgfr2, fgfr3, fgfr4, gper1, ikbkg, kdr, kdrl, kita, kitb, lepa,
lepb, mertka, mst1ra, mst1rb, mul2, ntrk2a, ntrk2b, ntrk3a, ntrk3b, pdgfaa, pdgfab, pdgfc, pdgfd, prkcbb, rictora, rictorb, robo4, ryk, sash1a, sash1b, slc38a9, smcr8b, tek, terf2ip, tnfrsf19,
ube2nb
